# beta-thalassemia major

Organism: Xenopus laevis
Source: Alliance of Genome Resources disease annotations
Evidence codes: IEA electronic annotation

A beta thalassemia that is characterized by severe anemia and enlarged liver and spleen before 2 years of age.

Associated genes (2):
- ins.L (insulin L homeolog): marker via orthology, IEA based on INS (Hsa)
- ins.S (insulin S homeolog): marker via orthology, IEA based on INS (Hsa)

Identifier: DOID:0080771
Synonyms: beta+ thalassemia, silent allele; beta-E-thalassemia; beta-Knossos-thalassemia; beta-plus-thalassemia; Beta-Showa-Yakushiji Thalassemia; beta-thal/Hb E
Parent terms: is a autosomal recessive disease; is a beta thalassemia
